GO term: camera-type eye photoreceptor cell development
Species: Danio rerio
Database: Gene Ontology annotations
Description: The process whose specific outcome is the progression of a light-responsive receptor in a camera-type eye over time, from its formation to the mature structure.
Identifier: GO:0062139
Parent terms: is a eye photoreceptor cell development; part of camera-type eye development
Aspect: biological process
Evidence codes: IGI genetic interaction; IMP mutant phenotype

Genes annotated directly (4):
- neurod1 (neuronal differentiation 1): acts upstream of or within, IMP PMID:26580854
- tulp1b (TUB like protein 1b): acts upstream of or within, IGI with ZFIN:ZDB-GENO-221212-3 PMID:36396940; IMP PMID:36396940
- tulp1a (TUB like protein 1a): acts upstream of or within, IGI with ZFIN:ZDB-GENO-221212-3 PMID:36396940; IMP PMID:36396940
- bbs5 (Bardet-Biedl syndrome 5): acts upstream of or within, IMP PMID:24559376
